# kidney development

Organism: Danio rerio
Source: ZFIN single-gene phenotypes, by affected structure or process
Aspect: biological process

The process whose specific outcome is the progression of the kidney over time, from its formation to the mature structure. The kidney is an organ that filters the blood and/or excretes the end products of body metabolism in the form of urine.

Genes whose perturbation gives this phenotype (5):
- casp9 (caspase 9, apoptosis-related cysteine peptidase): (process quality) WT + MO1-casp9 ZDB-PUB-120409-12
- cxxc5a (CXXC finger protein 5a): (disrupted) li1Tg + MO1-cxxc5a (AB/TU) ZDB-PUB-100317-18; (disrupted) li1Tg + MO2-cxxc5a (AB/TU) ZDB-PUB-100317-18
- kif14 (kinesin family member 14): (disrupted) kif14<sa24165/sa24165> ZDB-PUB-181103-10
- mpped2 (metallophosphoesterase domain containing 2b): (process quality) WT + MO1-mpped2 ZDB-PUB-120409-12
- psmd12 (proteasome 26S subunit, non-ATPase 12): (process quality) WT + CRISPR1-psmd12 ZDB-PUB-170131-7

Further genes annotated to more specific terms (78):
abrab, ahi1, aldh1a2, anks3, anln, apol1, atg5, bbs1, bbs10, bbs2, bbs4, bbs7, bbs9, bmp4, brca2, camk2g1, ccnc, cd2ap, cdh17, cdh6, coq8b, cyp26a1, daam1a, dis3l2, dnaaf1,
efhc2, elmo1, elovl1b, etv4, etv5a, ezrb, fn1a, foxc1a, gli2a, hdac5, hdgfl3, hnf1ba, ift54, ift88, inpp5e, irx3b, llgl2, lmx1bb, myh9a, noto, nphp1, nphs1, nphs2, osr1, pals1a,
pax2a, pdgfrb, pdx1, pkd1a, pkd2, podxl, prkci, rac1b, septin15, shroom3, sim1a, six2a, slc7a9, sox32, stx16, tbx16, tbxta, tdgf1, tekt1, tmem260, tnnt2a, tsc1a, usp38, vhl, wt1a,
wt1b, wwtr1, yap1

Identifier: GO:0001822
Parent terms: is a animal organ development; part of renal system development
Child terms with annotated genes: metanephros development (1); cell migration involved in kidney development (3); pronephros development (62); kidney morphogenesis (24); cell differentiation involved in kidney development (11); kidney vasculature development (1); nephron development (36); kidney epithelium development (29); cell proliferation involved in kidney development (2)
